Organism: Mus musculus
Source: MSigDB 2026.2.Mm, Mammalian Phenotype Ontology

Members (24):
- Pi4ka (phosphatidylinositol 4-kinase alpha)
- Tg (thyroglobulin)
- Bcl3 (B cell leukemia/lymphoma 3)
- Ptprc (protein tyrosine phosphatase receptor type C)
- Pnp (purine-nucleoside phosphorylase)
- Vav1 (vav guanine nucleotide exchange factor 1)
- Itk (IL2 inducible T cell kinase)
- Themis (thymocyte selection associated)
- Rasgrp1 (RAS guanyl releasing protein 1)
- Zap70 (zeta-chain (TCR) associated protein kinase)
- Trp53bp1 (transformation related protein 53 binding protein 1)
- Stk4 (serine/threonine kinase 4)
- Rac2 (Rac family small GTPase 2)
- Fas (Fas cell surface death receptor)
- Lmbr1l (limb region 1 like)
- Dock2 (dedicator of cyto-kinesis 2)
- Ppp3cb (protein phosphatase 3, catalytic subunit, beta isoform)
- Ikzf1 (IKAROS family zinc finger 1)
- Dock8 (dedicator of cytokinesis 8)
- Dclre1c (DNA cross-link repair 1C)
- Diaph1 (diaphanous related formin 1)
- Ctsl (cathepsin L)
- Atm (ataxia telangiectasia mutated)
- Prkdc (protein kinase, DNA activated, catalytic polypeptide)

Gene set: MP_INCREASED_CENTRAL_MEMORY_CD4_POSITIVE_ALPHA_BETA_T_CELL_NUMBER
increased number of CD4-positive, alpha-beta memory T cells with the phenotype CCR7-positive, CD127-positive, CD45RO-positive, and CD25-negative
Exact source: MP:0010841
